Organism: Homo sapiens
Source: ChEA3, ARCHS4 co-expression library
Content: the 300 genes whose expression follows the factor's most closely across public RNA-seq samples

Co-expressed genes (300):
GRM8, NREP, CRMP1, TUBA1A, DPYSL5, OR2W6P, EVPLL, MAGED4B, FZD3, ATAT1, TMSB15A, ST8SIA2, MAP6, FAM43B, IGDCC3, MLLT11, OR4C9P, TUBB2B, AUTS2, INA, SOX11, GSTA4, ABI2, HNRNPKP3, NOVA1,
BEX4, MAPK10, PAK3, ARL10, CDH2, ZNF738, DCX, MAP1B, PCNPP2, TTC3, NCAM1, CCNI, ZFHX4, SDK2, BECN1P2, GPC2, SBK1, TMSB15B, RBFOX2, RHOC, AIFM1P1, PKIA, TEP1, ZNF532, TMEM35A,
STMN1, TBC1D3P4, NDN, SSBP2, STMN2, ZNF618, VANGL2, RUFY3, MAGED4, SOX4, NKAIN1, OAZ1, LMAN2, PBX1, FNBP1L, SSBP3, VN1R13P, DPYSL4, PFN1, DRAXIN, GAP43, TAGLN3, BEX2, PHF21B, ZC2HC1A,
TUBB3, WDR1, PCDHB2, RNFT2, TMEM169, WSB1, BEX1, TSPO, PLAG1, MSANTD3-TMEFF1, CSRNP3, RER1, ADD2, BCAP31, DPYSL2, GNG2, KIDINS220, CBX5, GLI3, ARID1A, ZNF608, LRRC27, GSTO1, PPP1CA, MAP2,
DYNLT2B, CEP170, TSPYL3, XRCC2, GPR173, SEPTIN3, RPN1, FXYD6, SOX2, CTCFL, PRELID1, FBN3, REEP1, ADRM1, KIAA0408, MAPK8, ELAVL4, HIC2, MACROH2A2, BCL9, HDAC2, FOXP3, ZNF300, TRIM36, CYBA,
ARK2C, MYL12A, TIA1, BRD3, RUNX1T1, HNRNPA1, PRR36, MATCAP1, CCDC88A, NOVA2, STMN4, ELOVL1, SNRPB, CPT1C, HEXB, GPX1, CELF3, PNMA8A, MYEF2, TBC1D3P3, HSDL1, SCN3B, ARL3, ELAVL3, CTNNA2,
CELF4, PFN2, TLCD3B, NTRK1, MYDGF, S100A16, ARPC1B, BPTF, RGMA, DCAKD, S100A10, PYGL, GTF2IP1, REEP2, FAM222B, MORN4, TRAM1, GATAD2B, CCDC184, DCC, USP49, MEX3A, MEX3B, STOX2, S100A11,
LRRC49, TUBB, CLASP1, POU3F2, MAGED1, LRP4, TENM4, GOLGA6L9, TCAF1, RAB2B, LUC7L3, TMED9, ARX, SALL2, P4HB, ZNF462, CECR2, FBXL2, RPAIN, TNRC6B, CXXC4, ELAVL2, RPS27P1, ZNF536, TUBB3P2,
YLPM1, GDF11, IGHVII-1-1, GDAP1L1, SDF4, TCERG1, POU3F3, KIAA1958, CXADR, RTN1, CORO2B, NRXN3, TRO, MPP2, RNF157, TP53BP1, SOX1, PIK3R3, H3-3A, CLASP2, TNFRSF12A, FOXG1, CNTFR, MYO1E, CELF5,
CHD7, NUP214, NR2F1, KCNK10, CD200, BOC, IGF2BP1, SCG3, IL17RD, XPR1, ZNF445, LRCH2, ZNF423, POLD3, MGAT4B, ZNF785, TMTC2, MARCHF6, CTSA, TMEM200C, RPS6KL1, KLHL23, GRM2, TMBIM1, SEC61A1,
IL13RA1, UBE3D, SCRT2, NOL4L, MVP, SQSTM1, RBM25, PGAP1, MARCKSL1, TOX3, WNK3, XKR4, MAGI1, IQGAP1, JTB, MT-ATP8, ROBO2, SPC25, KCNJ6, ANXA5, C1QBP, TCF7L1, CHRNA7, RND2, CACNG7,
TRIM46, GNG3, GRIK5, DACH1, TBCK, ABCB10P4, POGZ, FGF13, KIF21B, FAM229B, ZKSCAN1, PGM2L1, ZC3H8, FAM227A, ZNF254, MN1, HMGCR, HCN3, ARPC4, PPP4C, MARK1, IFT81, ADAM15, EPM2AIP1, ZNF382

Transcription factor: IKZF4 (IKAROS family zinc finger 4)
